# Glucose metabolism

Organism: Homo sapiens
Source: miEAA, miRPathDB Reactome mature

microRNAs (20):
hsa-miR-125a-5p, hsa-miR-125b-5p, hsa-miR-17-3p, hsa-miR-18a-3p, hsa-miR-193b-3p, hsa-miR-222-3p, hsa-miR-3134, hsa-miR-324-5p, hsa-miR-331-3p, hsa-miR-376a-2-5p, hsa-miR-423-3p, hsa-miR-4533, hsa-miR-4536-3p, hsa-miR-5007-5p, hsa-miR-615-3p, hsa-miR-6508-5p, hsa-miR-652-3p, hsa-miR-8067, hsa-miR-93-5p, hsa-miR-96-5p
